Organism: Homo sapiens
Source: ChEA3 tissue library, breast
Content: genes co-expressed with the factor in samples of this tissue

Co-expressed genes (300):
CA5A, ZNF556, IDO2, C2orf81, DDX25, TCF23, TVP23C, SAG, MORN3, CNR2, DAPK2, KCTD19, DRAXIN, GEMIN6, RPS6KA5, SLC26A8, ZNF283, MAP3K15, ZNF674, NMNAT1, CLNK, LRRC57, ZNF383, MIR9-1HG, ACBD7,
RPS6P20, SLC35E3, PSPN, ZNF793, FBXW10, CSF2RA, TMEM192, MCF2L2, RP11-111M22.2, RP11-307A17.2, PRR23C, OLA1P2, ALG14, ZNF554, SMIM31, RAD51D, SLC7A14, HYKK, MTO1, RP1-296G17.3, HAP1, ZNF665, CHST12, ZNF850, ZNF891,
MS4A10, LRRC36, C5AR2, PLCXD1, RNF125, ZNF483, CACNA1A, ZNF396, OPA3, LRRC2, ZNF713, TMEM266, TLCD2, C2orf92, SCN3B, TMEM68, TMEM236, ATP6AP1L, RP11-1016B18.1, NIM1K, ZNF506, FBXO48, ZKSCAN3, KIR3DX1, HINFP,
CYP17A1, METTL2B, ZNF546, RP11-339B9.1, AICDA, PPP5D1P, CHST6, ABRAXAS1, SLC5A5, KLHL33, RP11-617J18.1, ZNF549, DNAL1, LPO, ZNF766, ABHD18, SEC14L6, GPR82, MPLKIP, SNX29P2, SLC24A4, FAM221A, WDR31, ZNF677, GTF2IRD2,
GALR1, ZNF844, SLC36A2, GABPB2, SLC51A, LRMDA, ZNF774, NKAP, ZNF726, AC156455.2, RP11-15G8.1, CCL16, KLRD1, IGHVII-30-43, LINC02210, CFAP221, RP11-169L17.3, ATP1A4, AP4S1, TOGARAM2, ZNF321P, DACT3, IZUMO1, ASPA, FCAR,
NPFFR1, ZBTB8B, MTCO1P25, CCR4, SLFN12L, ZBTB25, TSLIG3C, AC110926.4, ATCAY, CCDC158, RP11-74M13.4, OR7D2, ZNF430, RP11-153M7.3, OLA1P3, CA5B, OPRD1, RP11-586D19.1, FRRS1L, PRND, ODAPH, XPNPEP3, RP11-44F14.1, AP006285.1, AP006285.2,
ZNF70, RP11-455G16.1, AGBL1, MAPKAPK5, FAM153B, KHDC1, PCDHB1, RP11-648O15.1, TRMT9B, LYRM4, FEM1A, VSIG1, ZFP14, MRLN, ZNF716, CYB5R5, TMEM116, XXBAC-BCX105G6.12, PKD1L2, GPALPP1, RPLP0P2, SLC4A5, ZNF829, LCTL, KIF6,
LYRM7, CCDC30, YIPF4, CCDC163, ASB18, PNLIPRP1, NR1I3, ZNF765, NIBAN3, AC016712.1, CNKSR3, OTOA, CROCCP3, DHODH, NOS1, CEP112, RASGRP3, TRIM72, CLLU1, WHAMM, PPIL6, RP5-1000K24.2, MSANTD1, EFCAB11, GTF2IP7,
ZNF154, HELB, UQCRHL, GSG1, CRX, SLC47A1, CRYBB2P1, CDH8, TCEANC2, HRH4, DDX50P1, RILPL2, ONECUT3, SCAI, AGBL4, FBXL18, CYP3A5, XKR4, DPY19L2P2, MOGAT3, MDS2, CTD-2521M24.4, CASP16P, FFAR4, LRRTM4,
SLC14A2, ZNF445, SCLY, CRPPA, CATSPER2, PIGP, C4orf36, AC025335.1, ACOT11, SFI1, ATP6V0A2, NLRP12, AC008132.13, C8orf74, DCDC1, LRRC19, KCNA7, RP13-198D9.4, SPRYD4, CD3G, ZNF490, CCNB3P1, TMEM231, ST3GAL2, ZDHHC24,
SLC16A10, TMC2, CCDC122, C17orf75, CCDC125, FAAP24, RP11-58E21.1, CDH7, TFAP4, ACTG1P9, RP11-124D2.7, RP11-266I3.1, TSPAN10, CACNB4, TMEM130, WTIP, SLC25A16, SAR1B, BNIP3P28, EYS, UNC13C, RP11-231P20.2, SLC3A1, MRPS17P1, SLC25A34,
ALG11, XKR9, LRTOMT, RP11-286N22.8, HIF3A, AL354828.2, SLC19A4P, LRRC74B, PCDHA4, ZNF8, SLC27A5, PGPEP1, RASEF, ZNF347, AP1M1, THAP6, RP11-308D16.2, LAIR1, SETDB2, ZBTB8A, ZNF90P3, NOTO, GYG2P1, CFAP92, RP11-2I17.1

Transcription factor: NANOG (Nanog homeobox)
